Organism: Homo sapiens
Source: DisGeNET, all sources
Class: Disease or Syndrome

Score 0.3 or more (23):
- ACHE (acetylcholinesterase (Yt blood group))
- ADORA2A (adenosine A2a receptor)
- CNR1 (cannabinoid receptor 1)
- CRH (corticotropin releasing hormone)
- DRD1 (dopamine receptor D1)
- DRD2 (dopamine receptor D2)
- DRD3 (dopamine receptor D3)
- FOLR1 (folate receptor alpha)
- FOSB (FosB proto-oncogene, AP-1 transcription factor subunit)
- HTT (huntingtin)
- NRG1 (neuregulin 1)
- OPRM1 (opioid receptor mu 1)
- PDYN (prodynorphin)
- ATXN7 (ataxin 7)
- SCN1A (sodium voltage-gated channel alpha subunit 1)
- SLC12A2 (solute carrier family 12 member 2)
- XK (X-linked Kx blood group antigen, Kell and VPS13A binding protein)
- MICU1 (mitochondrial calcium uptake 1)
- UTS2 (urotensin 2)
- ARC (activity regulated cytoskeleton associated protein)
- TSEN34 (tRNA splicing endonuclease subunit 34)
- TSEN2 (tRNA splicing endonuclease subunit 2)
- TSEN54 (tRNA splicing endonuclease subunit 54)

Disease: Etat Marbre
UMLS: C0266487
